ISHIKAWAHERAKLIO02ER_ENDOMETRIUM
Homo sapiens, Harmonizome dataset CCLE Cell Line Proteomics

Endometrial Carcinoma cell line (Cancer Cell Line Encyclopedia)

Link: https://depmap.org/portal/cell_line/ISHIKAWAHERAKLIO02ER_ENDOMETRIUM
Set type: cell line
Association: gene-cell line associations by differential expression of genes across cell lines
Measurement: protein expression by mass spectrometry

Genes (374):
SYTL4, ANKRD27, DHPS, HBP1, DHRS3, GTPBP1, GSDMD, TUBB2B, SLC35F6, PTPRB, CCSER2, ATM, ZCCHC17, TNIP1, SCIN, VPS4A, DERA, TMEM14C, TRAPPC4, TRIM22, OXSR1, FBP1, EIF2D, GPHRB, AP2M1,
ARFGAP3, KLK6, AKAP11, VILL, PDCD10, ACSS2, ATP1A4, CCDC71, BCL2L11, IFITM3, POFUT1, POLR3B, SPC24, BZW2, FMNL1, CHD9, HLA-DPA1, MYO1C, MAP4K3, TMUB1, TRPS1, ACAP2, TRIM13, AGA, TOR1AIP1,
RPL34, SIX5, CSK, FN3KRP, PRNP, VPS52, FKBPL, FRMD4A, TRIM14, SF3B2, PSMD7, MFAP3, TRMT2B, COG2, ATXN1L, SAFB2, UPF2, FSAF1, SPTLC1, TFDP2, FDPS, RCC1, CABIN1, TMA7, WDR55,
TOR4A, POLR3C, BICC1, COPB1, ZRSR2, LPIN2, KIF3B, BAZ1A, GULP1, PHGDH, ARAP1, DDX4, SEC14L1, HLA-C, MAGOHB, GNG7, ARL2, TMEM223, DPY19L1, YME1L1, HSPB1, FER, GLUD1, IRAG2, ELOVL1,
SNCG, HSPE1, SDCBP2, TMED3, PUS7, MRPS15, HSPA8, OTUD4, KRIT1, ATP5F1B, BNIP3L, TBC1D1, LRRC8A, ARPP19, SFXN3, RRM2B, NDUFB5, C6orf89, DPH6, LAMA5, SNAPC3, SDK1, ARHGAP18, TSPYL5, ARMC9,
BMP1, DOCK11, SLC7A1, AHNAK, HSPD1, PPP2R2A, SEMA3C, CARMIL1, RNF2, SEMA7A, RBPMS2, NUB1, ACTA2, MFF, TGS1, NEK7, RPS18, DOCK1, WDR91, CBFA2T2, TAOK2, PRP4K, TAOK3, NARS2, PHF23,
ARHGDIA, CCT5, CAMK4, EVC2, NMT1, CCNL2, PELO, PDLIM5, KHDRBS1, PACS1, ARHGAP26, SLC17A5, SENP6, MFSD12, STC1, TMEM43, HYAL1, WDR46, NCOA1, LSM2, ROMO1, TUBB2A, HNRNPM, PEX2, GRB7,
TMEM134, PHYKPL, CYB5R1, PSMC1, STX10, ZCCHC8, PKLR, PML, AP3M1, TCERG1, ACSF2, NOAZFP, AIFM2, URB1, RPS23, RPL36, S100A6, EDIL3, CTPS1, ABLIM3, SETD3, PDIA3, RRAGD, SULF2, MYL6,
CPT1A, STX7, ACTG1, KYAT3, HNRNPA1, CTSL, CHD2, CPNE3, FRYL, ITPKB, SSH1, C1GALT1, ORC5, PDXDC1, SALL1, MYO1E, IFT27, CFL1, COASY, ERBB3, PSMD8, INTS7, MST1R, NOL10, CHD1L,
ALG3, ARL14EP, AP4B1, CARM1, TRPT1, SCD, DNPEP, SNX33, POLA1, MYL12A, SIRT5, USP47, UBE2H, CDK1, RAB30, EPHA6, ADSL, H2BC1, HDLBP, GLRX, HLA-A, RAB7A, CUX1, IKBKG, TTC7A,
TM9SF3, ZDHHC3, PHB1, UBA5, NRBF2, ACTB, PNPLA6, SAV1, GTF2F1, SMARCC1, ZC3H13, PLEKHF1, PRKACB, TBL1XR1, GRB10, ERAL1, MIEF1, ATP5MF-PTCD1, BTD, ANKS1B, GFER, FCF1, GOLGA3, SLC25A40, SLC25A6,
SNRPB2, FAM89A, ARHGAP12, USP24, CLIP2, DDX31, METTL13, HMGA1, PIP4K2B, ATOX1, MB21D2, BLM, SCN11A, PLEC, COG8, INPPL1, NDUFB6, SAMD4B, GAN, IFI35, H2BC11, ORC6, COPS2, SNU13, MTR,
TBL1X, FABP6, ELP6, CNST, SUGP2, EPN1, GTF2H4, ZBED3, TRIP10, NUDT2, SBNO1, BTBD2, SMIM12, GFM2, RALGAPB, GUK1, MACROD1, LANCL1, FPGS, CDH1, SAMD9, PTEN, TXNL1, NUP93, SRBD1,
CLCN6, EIF2B5, MAP1S, RPS6KA3, ACLY, TATDN1, GLB1L2, RABGAP1, RUSF1, LARS2, SLC38A9, TNS3, KRT6B, H1-5, TRIO, NT5C2, CERT1, SDHAF4, ARL6IP5, SAP30BP, CEP290, TCEA1, QRICH1, PFKFB3, DDX50,
SPATS2, PPFIBP1, ZW10, HYOU1, SELENBP1, NSA2, PRKCI, BCL2L15, KYAT1, WBP4, VPS26B, CWC25, CPD, FLNB, CWC15, EIF2B1, MBD1, PGM2L1, PLCG2, ICAM2, DOCK9, RPL13, RSRC2, THBS1
